Cell type: Immune cells, Bladder
Species: Mus musculus
Database: singleCellBase
Papers: Single-cell transcriptomics of 20 Mouse organs creates a Tabula Muris
Tissue: Bladder

Markers, PMID 30283141 (1):
Cd14
